GO term: choline-phosphate cytidylyltransferase activity
Species: Schizosaccharomyces pombe
Database: Gene Ontology annotations
Description: Catalysis of the reaction: CTP + choline phosphate = diphosphate + CDP-choline.
Identifier: GO:0004105
Synonyms: CTP:choline-phosphate cytidylyltransferase activity
Parent terms: is a cytidylyltransferase activity
Aspect: molecular function
Evidence codes: IBA biological aspect of ancestor; IEA electronic annotation

Genes annotated directly (1):
- pcy1 (cholinephosphate cytidylyltransferase): enables, IEA; IBA
